Organism: Sus scrofa
Source: Gene Ontology annotations
Aspect: biological process
Evidence codes: IEA electronic annotation; ISS sequence or structural similarity

Genes annotated directly (1):
- VEGFA (vascular endothelial growth factor A): involved in, IEA; ISS

Genes annotated directly: involved in, IEA (13):
FMR1, ATAD1, WNT3A, TBC1D5, PLCG2, PCSK9, GREM1, CD63, SFRP4, EGF, SYK, ARRB1, ARRB2

Further genes annotated to more specific terms (2):
APLN APLNR

GO term: positive regulation of receptor internalization
Any process that activates or increases the frequency, rate or extent of receptor internalization.
Identifier: GO:0002092
Synonyms: up regulation of receptor internalization; up-regulation of receptor internalization; upregulation of receptor internalization
Parent terms: is a regulation of receptor internalization; is a positive regulation of receptor-mediated endocytosis
Regulates: positively regulates receptor internalization
Child terms with annotated genes: positive regulation of G protein-coupled receptor internalization (2)
